# PMC9468827-Table1.XLSX-GSE180687-GSE180687-R-up

Organism: Homo sapiens
Source: Enrichr library Rummagene signatures
Set type: gene sets mined from supplementary tables of open-access papers
Resource: https://rummagene.com/

Labelled up (743):
ABCC5, ABHD5, ABI1, ABI2, ABL2, ACAA2, ACER2, ACLY, ACOD1, ACSL1, ADAM8, ADAMTSL5, ADGB, ADGRE1, ADH1A, ADH1B, ADH1C, ADIPOR1, ADSS2, AGA, AGMO, AGPAT5, AHNAK, AIFM2, AK1,
AK4, AK4P3, AKAP12, AKT1, ALDOA, ALDOC, ALOX15, ALOX5, ALOX5AP, AMPD3, ANGPTL2, ANKRD33B, ANXA3, ANXA4, ANXA7, AP2A2, AP3S1, APH1B, APLP2, APOC2, APOE, APP, APPL2, ARCN1, ARF4,
ARG1, ARHGAP31, ARHGEF12, ARL1, ARL6, ARL8B, ARRDC4, ARSA, ARSB, ASPA, ATP1B3, ATP6V0C, ATP6V1A, ATP6V1G1, ATP6V1H, ATP7A, ATRNL1, ATXN1, ATXN10, B3GNT2, B4GALT1, BACH1, BAD, BASP1, BCL10,
BHLHE40, BLTP3A, BMP2, BMP2K, BMPR1A, BNIP3, BST1, BTG1, C1QA, C1QB, C1QC, C3AR1, C5AR1, CALML4, CALU, CAPG, CAPZA2, CARHSP1, CASP4, CASP5, CAV2, CBR3, CCDC71L, CCDC86, CCL18,
CCL24, CCL3, CCL3L1, CCL3L3, CCL4, CCL4L1, CCL4L2, CCNG2, CCNY, CCR2, CCRL2, CD109, CD14, CD24, CD244, CD302, CD36, CD38, CD44, CD47, CD53, CD5L, CD68, CD81, CD9,
CDC42, CDC42BPG, CDH5, CDK14, CDK5R1, CDK8, CDKN1A, CEACAM1, CEACAM5, CEACAM6, CEACAM7, CEBPA, CEP19, CERS6, CFB, CFH, CFLAR, CFP, CGRRF1, CH25H, CHD1, CHIC2, CHMP1B, CHMP2B, CHST1,
CITED2, CLEC1A, CLEC4D, CLEC4E, CLEC7A, CLN8, CLP1, CLSTN1, CNDP2, CNIH1, CNOT7, CNPPD1, CNPY4, COLEC12, COQ10B, COTL1, CP, CPD, CREG1, CRTAP, CRYBG3, CRYL1, CRYZ, CSF1R, CSPG4,
CSRNP2, CTBP2, CTNNA1, CTSA, CTSB, CTSC, CTSD, CTSL, CTSS, CTSV, CTTNBP2NL, CWC25, CXCL1, CXCL12, CXCL14, CXCL2, CXCL3, CYB5R1, CYB5R3, CYBB, CYTH3, CYYR1, DAPK1, DBP, DENR,
DERL1, DHDH, DHRS7, DMXL2, DNAJA2, DNAJB4, DNAJB6, DNASE1L1, DPAGT1, DPYSL2, DRAM1, DSE, DSTN, DSTYK, ECI2, ECM1, EDN1, EDNRB, EEIG2, EFNB2, EGLN1, EGLN3, EIF4EBP1, EIF5, EMC3,
EMC7, EMCN, EMILIN1, EMILIN2, EMP3, ENO1, EPAS1, ERO1A, ESAM, EVI5, EXT1, EXT2, EXTL2, F10, F3, F5, F7, FABP7, FAM135A, FAM162A, FAM20A, FAM20C, FAM234A, FAM91A1, FBXL17,
FBXL20, FBXO30, FBXW11, FCER1G, FCGR2A, FCGR2B, FCGR2C, FCGRT, FECH, FEM1B, FGD6, FGFR1, FKBP1A, FKBP1C, FLNB, FLT1, FMNL2, FN1, FNBP1L, FNDC3B, FNIP1, FNIP2, FOLR2, FOLR3, FPR1,
FTH1, FUCA1, FXYD5, FZD1, GAA, GAB2, GAB4, GABARAP, GADD45B, GAPDH, GAS2L3, GAS7, GATM, GBE1, GCH1, GCLM, GDA, GDE1, GFRA2, GHDC, GLA, GLB1, GLMP, GLRX, GLS,
GLUD1, GLUD2, GLUL, GM2A, GNA13, GNAI3, GOLM1, GOLPH3, GPRC5B, GPX1, GRINA, GRK5, GRN, GSR, GSTO1, GYG1, HBP1, HCAR2, HCAR3, HDLBP, HERPUD2, HEXB, HEXIM1, HIGD1A, HIPK1,
HIPK3, HK1, HMOX1, HSD17B12, HSD3B7, HSPA4L, HSPA5, HSPA8, HTRA3, ICAM1, ICAM2, ID2, IDH1, IFITM2, IFITM3, IFNAR2, IFT57, IGSF6, IGSF8, IL10, IL13RA1, IL1A, IL6, ING2, INSIG1,
INTS12, IPMK, ITGA5, ITGA6, ITGAM, ITGB1, ITGB2, ITGB5, ITM2B, JAG1, KCTD6, KDELR1, KDR, KIF13A, KLF6, KLF9, KLHL9, KMT5A, KREMEN1, LAMP1, LAMP2, LAPTM4A, LASP1, LBP, LDHA,
LDLRAD4, LEPR, LEPROT, LGMN, LHFPL2, LIMS1, LIPA, LONRF3, LPCAT3, LRG1, LRP1, LRPAP1, LRRC59, LRRC8A, LRRFIP2, LTBP1, LTBP3, LYPLAL1, LYVE1, MAFF, MAP2K1, MAP3K2, MAP7D1, MAPK6, MAPKAPK2,
MAPRE2, MARCKSL1, MARCO, MARVELD1, MBNL2, MCEMP1, MCFD2, MCL1, MDM2, MEF2A, MERTK, METTL6, METTL9, MGLL, MGST1, MITF, MMP12, MMRN2, MOSPD1, MPP1, MSR1, MTHFR, MTMR10, MTPN, MYADM,
MYD88, MYO1B, NAGLU, NAPG, NAV1, NAXE, NCF2, NDEL1, NDFIP2, NDRG1, NEDD9, NFAT5, NFE2L2, NFIC, NFKBIA, NFKBIZ, NINJ1, NOTCH2, NPC1, NPC2, NPEPPS, NPTN, NT5E, NUCB2, NUP50,
OASL, OAT, OLR1, OSGIN2, OSM, OTUD1, P4HA1, P4HB, PAPSS2, PAQR7, PBX3, PCBP2, PCYOX1, PDCD6, PDK1, PDLIM2, PDLIM7, PELI1, PEPD, PER2, PF4, PF4V1, PFKL, PGAM1, PGAM4,
PGD, PGK1, PGM2, PHLDA1, PI4K2B, PICALM, PID1, PIGQ, PIK3CB, PILRB, PKM, PLA2G4A, PLA2G7, PLCB1, PLEK, PLEKHF2, PLIN2, PLK2, PLOD1, PLOD2, PLP2, PLPP3, PLS3, PLTP, PLVAP,
PLXDC2, PNP, POLR1D, PPM1A, PPP1R15B, PPP1R2, PPP1R2B, PPP1R2P1, PRDX5, PRDX6, PRELID1, PRG4, PRKCD, PROK2, PROS1, PRXL2B, PSEN1, PSG1, PSG3, PSG4, PSG6, PSG7, PSG8, PSG9, PSMA6,
PSMD8, PTGES, PTGR1, PTGS2, PTPN12, PTPRA, PTPRB, PTPRE, PTTG1IP, PYGL, RAB10, RAB11FIP1, RAB11FIP5, RAB31, RAB5A, RAB6A, RAB6C, RAB6D, RAI14, RAP1B, RAP1BL, RAP2B, RARS1, RASA4, RASA4B,
RASSF8, RBM7, RBMS2, RBPMS, RELL1, RGCC, RGS1, RHOA, RHOC, RIOK3, RIPK2, RIT1, RND3, RNF128, RNF149, RNF19B, RNF38, ROBO4, RORA, RRAGC, RRBP1, RTN4, RUNX1, RXRA, RXYLT1,
S100A10, SAMD8, SAP30, SASH1, SCAMP1, SCAMP5, SCARA5, SCARB2, SDC3, SDC4, SDCBP, SEC14L1, SEC22B, SEH1L, SELENBP1, SELENOP, SELP, SENP2, SERINC1, SERPINB2, SERPINB8, SERTAD1, SERTAD2, SFXN3, SGK1,
SGMS1, SH3BGRL, SH3TC1, SIN3B, SIRPA, SKIL, SLC10A6, SLC16A10, SLC20A1, SLC22A4, SLC25A30, SLC2A1, SLC36A4, SLC39A1, SLC44A1, SLC48A1, SLC66A2, SLC6A6, SLC6A8, SLC7A11, SLC7A2, SLK, SLPI, SMIM3, SMPDL3A,
SMPDL3B, SMURF1, SNAPC2, SNX10, SNX24, SNX7, SOCS3, SOD2, SORD, SOX17, SOX7, SPATA13, SPP1, SPSB4, SQOR, SQSTM1, SRGN, SSR3, ST13, ST13P4, ST13P5, STAB1, STAM2, STAU1, STK3,
STOM, STX18, STX3, STX7, SUCO, SUMO3, SURF4, TAGLN2, TALDO1, TBC1D22A, TBC1D9B, TBPL1, TBXAS1, TCN2, TEX261, TEX264, TFEC, TGFBI, TGM2, TIFA, TIMD4, TIMP2, TIPARP, TLCD2, TLR2,
TM2D2, TM9SF2, TMCC1, TMED3, TMED4, TMED7, TMED7-TICAM2, TMEM106A, TMEM106C, TMEM141, TMEM38B, TMEM41B, TMEM43, TMEM50A, TMEM87B, TNIP2, TOLLIP, TOM1, TOPORS, TOR1AIP2, TPI1, TPP2, TRAF6, TREM1, TRIM16,
TRIM16L, TRIM27, TSPAN31, TSPAN4, TSPO, TUBB, TUBB6, TXN, TXNRD1, UBA5, UBAP1, UBE2F, UBE2R2, UFM1, UGP2, ULK1, UNC45B, VAMP3, VAMP8, VCAN, VDAC1, VHL, VSIG4, WDFY3, WDR45B,
WIPI2, WSB1, WSB2, YIPF5, YKT6, YPEL2, YPEL5, YWHAB, YWHAZ, ZC3H12C, ZEB2, ZFAND2A, ZFAND3, ZFAND5, ZFP36L2, ZMIZ1, ZWINT, ZYX

Study: PMC9468827, GSE180687
